ZNF296 (zinc finger protein 296)
Homo sapiens, ChEA3 tissue library, hematopoietic

Content: genes co-expressed with the factor in samples of this tissue

Co-expressed genes (300):
PTGES3P4, HMGN1P37, RP11-1036E20.7, ZMIZ2, SYVN1, TP53I13, NCOA5, ZNF256, ATP2A3, FAM53B, TTC7A, TCF3, RP11-72B4.2, ARHGAP45, PFKL, RP11-20I23.1, DVL3, ABCA7, ANAPC2, HIP1R, GRK2, INTS1, SBF1, KREMEN2, RAPGEF1,
SNRPCP20, CSK, LOC440461, KLF16, RP11-447L10.1, AEBP1, NIBAN3, LIMD2, IGHM, MEF2D, BTG2, CALML6, NOP53, RCSD1, SEPTIN9, PPP1R9B, PRKCG, DGKD, PAX5, LRCH4, NDOR1, TELO2, TRABD, ARHGEF1, CLASRP,
ZNF316, TLE5, RASGRP2, SRRM2, PRR12, MARK2, UNC93B1, TBC1D10C, PITPNM2, ILRUN, CIC, TMEM259, NEURL4, UTS2R, INPPL1, IZUMO4, ARHGAP33, PSRC1, DCAF15, ARHGEF18, SH2B2, MAML1, ASH2LP1, FSCN2, SUN2,
MIS12, BRD2, GMIP, FOXO6, CLCN7, MAPK8IP3, KIFC2, TCL1A, PARP10, CSNK1G2, CORO1A, TNK2, PIK3CD, KLHL14, CD19, BACH2, AC104650.1, MROH8, PCNX3, PLXNB1, MYH9, ZNF865, SNRNP70, OR2Z1, RP11-211A18.1,
SLC7A6, PPP1R12C, SPPL2B, DTX1, RALY, CD72, DBNL, CXCR4, FAM153A, RPL7L1P9, PLAA, LTB4R2, FBRSL1, ABHD17A, FMNL1, PITPNM1, TSSK5P, TMEM102, FZR1, RHOT2, HDAC10, RP4-583P15.15, PPP6R1, RNF224, RNPEPL1,
CEP131, GRAMD4, DNM2, CCDC88B, MKNK2, USF2, REXO1, LENG8, UBALD1, ARHGAP4, MYO18A, FAM156A, PKN1, EFHD2, AC131097.4, PPP1R18, SPI1, SF1, HLA-B, ATP13A1, AMDHD2, HNRNPUL1, LMF2, TMEM170B, TWF2,
SF3A2, AKR1B1P2, NEIL3, TTYH3, HNRNPL, SIT1, SIPA1, SCAF1, CICP14, TSC22D4, U2AF2, GNAI2, PRRC2A, ABCD1, CICP22, FBRS, CARD11, CBX4, NELFB, PNPLA2, FPGS, SRRT, TYK2, ATXN2L, SCRIB,
PLD4, PNPLA6, RGS19, ARHGDIA, FBXW5, NTN3, TCIRG1, ATXN7L3, CDC42BPG, RNF166, ESRRA, CDC25B, BCL7A, CPEB2, HNRNPA0, EIF2AK3, SBNO2, P2RY12, ARHGAP30, CYBA, NADK, RP4-816N1.8, SELENOO, DOT1L, MTA1,
IQSEC3P1, PRR7, TEPSIN, MKI67P1, CUL2, INO80E, LPCAT1, DOK3, STAC3, KLHL17, IGKV2OR2-10, KMT2D, OGFR, ISY1-RAB43, ZBTB7B, SASH3, DDX54, RGS14, CYTH1, TRAPPC14, CAPN15, CIITA, JUNB, HLA-C, ARAP1,
CLPTM1, MIDN, SGSM3, SART1, NUMA1, HSF1, IQSEC1, EHBP1L1, STAT6, LAPTM5, CD79A, SYMPK, MIB2, MAFA, POM121, MBD6, CNOT3, PTK2B, NAPRT, PLXNB2, SNAPC2, BAG6, TAF9BP2, RASAL3, SKOR1,
MAZ, GNB1, BAHCC1, MYO15B, NSMF, MID1IP1, WAS, HIVEP3, TBC1D9B, TLR9, CCNQP3, ZNF598, RP11-958N24.1, TEX14BP, IMPDH1, NCOR2, GRAPL, NPEPL1, MAFK, SMARCA4, SH2B1, ADAT3, MED15, RAB5C, REPIN1,
C1QTNF12, PRAG1, KHSRP, H1-10, RARA, RNASET2, DGKZ, LAMA5, ILF3, PFN1, SMARCB1, TMC6, ABHD16B, RBM42, CCAR2, RAB35, MIIP, PLEKHM2, UCK1, FREY1, MYO1G, GRAP, AKAP17A, ZDHHC8, N4BP3
